Organism: Caenorhabditis elegans
Source: WormEnrichr library GO Biological Process AutoRIF Predicted zscore
Set type: genes predicted for the term from their co-expression with genes already linked to it

Genes (200):
nos-1 W06A11.4 coa-5 T28D9.11 cank-26 Y54F10AM.11 Y17G9B.8 Y55F3BR.10 dylt-2 D2085.7 dyf-17 Y48G9A.12 F52B10.3 dgtr-1 ifta-2 calf-1 F21A9.2 bbs-4 trpp-5 F45H11.8 ceh-53 sri-19 C25H3.18 T01G5.8 smg-8
bbs-8 dmd-4 ZK813.5 C16A3.2 tmem-231 unc-24 coq-3 C33A12.3 fbxa-197 R04E5.9 F52C6.3 fbxa-57 K01A11.3 nipi-4 tctn-1 tbca-1 Y102A5C.36 Y62F5A.12 Y39B6A.34 T07G12.8 Y71F9B.2 dyf-18 cpar-1 F28F8.9 Y105E8A.34
F46F11.7 R12C12.6 arrd-15 ZK512.4 B0432.8 C09F5.3 mks-6 ric-19 Y57G11C.22 F08A8.5 tsen-34 F25H2.7 egg-5 Y48A5A.3 jbts-14 nmat-2 H12D21.10 T02G5.4 xrep-4 zhp-4 ast-1 W01A8.2 hlh-13 nxt-1 klp-15
Y34D9A.8 Y37H2A.16 C06C3.4 pigx-1 tmem-218 lbp-9 H10D18.1 urm-1 klp-16 T05F1.4 R01H2.8 F36H1.11 mdt-11 W02B3.3 blos-7 mks-2 ift-20 xbx-1 fax-1 C50E3.11 pnc-1 Y37B11A.8 bath-15 mals-1 gtnt-50
W04H10.5 F27B3.7 Y71F9AR.2 C11H1.7 VC27A7L.1 algn-13 C06A5.8 Y111B2A.21 memi-1 T01C3.3 Y54G2A.27 F53F10.1 Y110A7A.7 Y14H12B.1 gtf-2H4 ZK686.1 WBGene00013099 D1046.16 K07E8.6 ces-1 memi-2 hmg-12 slfl-4 Y18H1A.4 vps-60
Y54G2A.73 dyf-3 F40H6.6 F54C1.6 T19E7.6 C44B12.6 unc-42 C54C8.8 Y39G10AR.9 F53G12.4 C55C3.8 F35C5.1 ceh-45 zhit-2 C56E6.4 F12A10.8 fbxb-77 sqv-2 aipr-1 C03C10.5 T23G11.11 C07H6.2 mob-3 F59B2.9 vps-22
acl-11 tac-1 F57B9.1 fbxa-137 rab-19 egg-4 mksr-1 F45G2.9 F22D6.8 Y45F10C.6 unc-69 T26G10.7 R09D1.12 T09A5.4 islo-1 K11H3.4 M01F1.8 C16C8.12 W10D9.3 scpl-3 W03C9.5 ZK792.7 kel-1 hlh-32 T08B2.4
F54A3.6 bbs-9 mdt-28 K02E10.6 gldi-6 Y73B3A.20 bbs-5 mutd-1 K09F5.4 unc-3 zig-8 dyf-1 glr-8 rfs-1 C16C8.14 F32D1.3 fbxc-20 F11C1.7 Y59A8B.24 Y66D12A.10 Y66D12A.7 F27D9.4 zchc-1A dyf-13 mksr-2

Gene set: deoxyribonucleotide metabolic process (GO:0009262)
